# Rabeprazole Metabolism Pathway

Organism: Mus musculus
Source: PathWhiz, Enrichment Map gene sets
Note: members projected from human orthologs

Genes (2):
- Atp4a (ATPase, H+/K+ exchanging, gastric, alpha polypeptide)
- Atp4b (ATPase, H+/K+ exchanging, beta polypeptide)

Identifier: PW000592
